Serine palmitoyltransferase (SPTC)
Therapeutic Target Database, literature-reported target

Gene: SPTLC1; SPTLC2; SPTLC3
Synonyms: Serine-palmitoyl-CoA transferase; SPT; Long chain base biosynthesis protein; LCB
Class: Acyltransferase
Function: Serine palmitoyltransferase (SPT). The heterodimer formed with SPTLC2 or SPTLC3 constitutes the catalytic core. The composition of the serine palmitoyltransferase (SPT) complex determines the substrate preference. The SPTLC1-SPTLC2-SPTSSA complex shows a strong preference for C16-CoA substrate, while the SPTLC1-SPTLC3-SPTSSA isozyme uses both C14-CoA and C16-CoA as substrates, with a slight preference for C14-CoA. The SPTLC1- SPTLC2-SPTSSB complex shows a strong preference for C18-CoA substrate, while the SPTLC1-SPTLC3-SPTSSB isozyme displays an ability to use a broader range of acyl-CoAs, without apparent preference.

Drugs by highest clinical status
Preclinical: NA-808 (modulator)
